Disease: Treacher Collins syndrome 2
Species: Drosophila melanogaster
Database: Alliance of Genome Resources disease annotations
Description: A Treacher Collins syndrome that has material basis in heterozygous mutation in the POLR1D gene on chromosome 13q12.
Identifier: DOID:0080790
Synonyms: POLR1D-RELATED CONDITION; TCS2
Parent terms: is a autosomal recessive disease; is a Treacher Collins syndrome
Evidence codes: IEA electronic annotation

Associated genes (2):
- Polr1D (RNA polymerase I and III subunit D): implicated, CEC (P{KK108376}unspecified) PMID:35656583; CEC (Polr1D<1>) PMID:35656583; CEA (Polr1D<1>|Df(2L)Exel8040) PMID:35656583 | implicated via orthology, IEA based on POLR1D (Hsa), RPC19 (Sce)
- Polr1C (RNA polymerase I and III subunit C): implicated via orthology, IEA based on RPC40 (Sce)
